Organism: Sus scrofa
Source: Gene Ontology annotations
Aspect: molecular function
Evidence codes: IBA biological aspect of ancestor; IEA electronic annotation; ISS sequence or structural similarity

Genes annotated directly (4):
- HPD (4-hydroxyphenylpyruvate dioxygenase): enables, IEA; ISS
- METTL14: enables, IEA
- METTL16: enables, IBA; IEA
- METTL3: enables, IEA; IBA

GO term: mRNA m(6)A methyltransferase activity
Catalysis of the reaction: an adenosine in mRNA + S-adenosyl-L-methionine = an N(6)-methyladenosine in mRNA + H+ + S-adenosyl-L-homocysteine. This activity is the methylation of adenines in mRNA with the consensus sequence RRACH, where R is a purine, and H is C, A, or U.
Identifier: GO:0001734
Synonyms: mRNA (N6-adenosine)-methyltransferase activity
Parent terms: is a mRNA methyltransferase activity
